generalized epilepsy with febrile seizures plus
Caenorhabditis elegans, Alliance of Genome Resources disease annotations

An generalized epilepsy that is characterized by febrile seizures often with accessory afebrile generalized tonic-clonic seizures with childhood onset.

Identifier: DOID:0060170
Synonyms: GEFS+
Parent terms: is a Febrile Seizures; is a Idiopathic Generalized Epilepsy
Child terms with annotated genes: generalized epilepsy with febrile seizures plus 9 (1)
Evidence codes: IEA electronic annotation

Associated genes (3):
- unc-49 (Gamma-aminobutyric acid receptor subunit beta;Neur_chan_memb domain-containing protein;Neurotransmitter-gated ion-channel ligand-binding domain-containing protein;Neurotransmitter-gated ion-channel transmembrane domain-containing protein;uncharacterized protein): implicated via orthology, IEA based on GABRD (Hsa)
- lgc-37 (Ligand-Gated ion Channel): implicated via orthology, IEA based on Gabrg2 (Mmu)
- unc-47 (Vesicular GABA transporter): implicated via orthology, IEA based on SLC32A1 (Hsa)

Further genes annotated to more specific terms (1):
unc-64
